RELA (part 3 of 3)
Homo sapiens, Harmonizome dataset ENCODE Transcription Factor Targets

v-rel avian reticuloendotheliosis viral oncogene homolog A. NF-kappa-B is a ubiquitous transcription factor involved in several biological processes. It is held in the cytoplasm in an inactive state by specific inhibitors. Upon degradation of the inhibitor, NF-kappa-B moves to the nucleus and activates transcription of specific genes. NF-kappa-B is composed of NFKB1 or NFKB2 bound to either REL, RELA, or RELB. The most abundant form of NF-kappa-B is NFKB1 complexed with the product of this gene, RELA. Four transcript variants encoding different isoforms have been found for this gene. [provided by RefSeq, Sep 2011] (NCBI Entrez Gene Database, 5970)

Link: http://www.ncbi.nlm.nih.gov/gene/5970
Set type: transcription factor
Association: target gene-transcription factor associations by binding of transcription factor near transcription start site of gene
Measurement: transcription factor DNA-binding by ChIP-seq

Genes, continued:
RANBP9, RANGAP1, RAP1A, RAP1GDS1, RAP2A, RAP2B, RAP2C, RAPGEF6, RARA, RARS1, RARS2, RASA1, RASA3, RASAL3, RASGEF1B, RASGRP1, RASGRP4, RASSF1, RASSF2, RASSF3, RASSF4, RASSF5, RAVER1, RB1, RB1CC1,
RBBP4, RBBP5, RBBP6, RBBP8, RBBP9, RBCK1, RBIS, RBKS, RBL1, RBL2, RBM10, RBM12, RBM12B, RBM12B-AS1, RBM14, RBM14-RBM4, RBM15, RBM15B, RBM17, RBM18, RBM22, RBM23, RBM25, RBM26, RBM26-AS1,
RBM27, RBM28, RBM3, RBM33, RBM34, RBM38, RBM39, RBM4, RBM42, RBM43, RBM45, RBM47, RBM48, RBM4B, RBM5, RBM6, RBM7, RBM8A, RBMS3, RBMX, RBMXL1, RBPJ, RBSN, RBX1, RC3H2,
RCBTB2, RCC1, RCC1L, RCC2, RCCD1, RCE1, RCHY1, RCL1, RCN1, RCOR1, RCOR3, RCSD1, RDH10, RDH11, RDH14, RDX, RECQL, RECQL5, REEP3, REEP4, REEP5, REL, RELA, RELB, RELCH,
RELT, REPIN1, REPS1, RER1, RERE, RESF1, RETREG2, RETREG3, RETSAT, REV1, REV3L, REX1BD, REXO1, REXO4, RFC1, RFC2, RFC4, RFESD, RFFL, RFK, RFT1, RFTN1, RFWD3, RFX1, RFX2,
RFX3, RFX5, RFXANK, RGL1, RGL2, RGP1, RGS1, RGS10, RGS14, RGS16, RGS19, RGS2, RGS5, RHBDD1, RHBDD2, RHBDD3, RHBDF2, RHEB, RHEBL1, RHEX, RHNO1, RHOA, RHOF, RHOG, RHOH,
RHOQ, RHOT2, RIBC1, RIC1, RIC8A, RIC8B, RICTOR, RIDA, RIF1, RIGI, RILPL2, RIMOC1, RIN1, RING1, RINT1, RIOK1, RIOK2, RIOK3, RIOX1, RIPK2, RITA1, RLF, RMC1, RMDN1, RMDN3,
RMI1, RMND1, RMND5B, RMP64, RMRP, RNASE4, RNASEH1, RNASEH2A, RNASEH2B, RNASEH2C, RNASEK, RNASEK-C17orf49, RNASEL, RNASET2, RND1, RNF103, RNF11, RNF113A, RNF114, RNF115, RNF121, RNF122, RNF123, RNF125, RNF126,
RNF126P1, RNF13, RNF135, RNF138, RNF138P1, RNF139, RNF141, RNF145, RNF146, RNF149, RNF151, RNF167, RNF168, RNF169, RNF170, RNF181, RNF185, RNF187, RNF19A, RNF19B, RNF207, RNF213, RNF214, RNF216P1, RNF25,
RNF31, RNF32, RNF32-DT, RNF34, RNF38, RNF4, RNF40, RNF41, RNF43, RNF44, RNF5P1, RNF6, RNF7, RNF8, RNFT1, RNFT2, RNGTT, RNH1, RNLS, RNMT, RNPC3, RNPEP, RNPS1, RNU11, RNU12,
RNU4ATAC, RNU6ATAC, RO60, ROCK1, ROCK2, ROM1, ROMO1, RPA2, RPAIN, RPAP2, RPE, RPF1, RPF2, RPGRIP1L, RPIA, RPL10, RPL10A, RPL11, RPL12, RPL13, RPL13A, RPL13AP5, RPL14, RPL15, RPL17,
RPL17-C18orf32, RPL18, RPL18A, RPL19, RPL21, RPL21P28, RPL22, RPL22L1, RPL23, RPL23A, RPL24, RPL26, RPL26L1, RPL27, RPL27A, RPL28, RPL29, RPL3, RPL30, RPL31, RPL32, RPL32P3, RPL34, RPL35, RPL35A,
RPL36, RPL36A, RPL36A-HNRNPH2, RPL36AL, RPL37, RPL37A, RPL38, RPL39, RPL39L, RPL4, RPL41, RPL5, RPL6, RPL7, RPL7A, RPL7L1, RPL9, RPLP0, RPLP1, RPLP2, RPN2, RPP14, RPP25L, RPP30, RPP38,
RPP38-DT, RPP40, RPPH1, RPRD1A, RPRD1B, RPRD2, RPS10, RPS10-NUDT3, RPS11, RPS12, RPS13, RPS14, RPS15, RPS15A, RPS16, RPS19, RPS19BP1, RPS2, RPS20, RPS21, RPS23, RPS24, RPS25, RPS26, RPS27,
RPS27A, RPS27L, RPS28, RPS29, RPS3, RPS3A, RPS4X, RPS5, RPS6, RPS6KA3, RPS6KA5, RPS6KB2, RPS7, RPS8, RPS9, RPSA, RPTOR, RPUSD3, RPUSD4, RRAD, RRAGA, RRAGB, RRAS, RRBP1, RREB1,
RRM1, RRM2, RRM2B, RRN3, RRN3P1, RRN3P3, RRP1, RRP15, RRP1B, RRP36, RRP8, RRP9, RRS1, RSAD1, RSBN1, RSBN1L, RSF1, RSL1D1, RSL24D1, RSPH1, RSPH3, RSPRY1, RSRC1, RSRC2, RSRP1,
RSU1, RTCA, RTCB, RTEL1, RTEL1-TNFRSF6B, RTF2, RTL10, RTN3, RTN4, RTN4IP1, RTP1, RTRAF, RTTN, RUBCN, RUBCNL, RUFY1, RUFY2, RUNX1, RUNX3, RUSC1-AS1, RUSF1, RUVBL1, RUVBL2, RWDD1, RWDD2B,
RWDD3, RWDD4, RXYLT1, S100A13, S100PBP, S1PR1, S1PR2, S1PR3, S1PR4, SAAL1, SAC3D1, SACK1D, SACK1G, SACM1L, SAE1, SAFB, SAFB2, SAMD1, SAMD10, SAMD13, SAMD14, SAMD3, SAMD4A, SAMD4B, SAMD5,
SAMD8, SAMHD1, SAMM50, SAMSN1, SAMTOR, SANBR, SAP18, SAP30, SAP30BP, SAP30L, SAR1A, SAR1B, SARAF, SARNP, SARS1, SARS2, SART1, SART3, SASH1, SASH3, SASS6, SAT1, SAXO2, SAYSD1, SBDS,
SBDSP1, SBNO2, SC5D, SCAF1, SCAF11, SCAF4, SCAF8, SCAI, SCAMP1, SCAMP2, SCAMP3, SCAMP4, SCAND1, SCAND3, SCARB2, SCARF1, SCARNA13, SCARNA16, SCARNA17, SCARNA2, SCD, SCFD1, SCIMP, SCLT1, SCLY,
SCNM1, SCO1, SCO2, SCRN1, SCYL2, SCYL3, SDAD1, SDC4, SDCBP, SDCCAG8, SDE2, SDF2, SDF2L1, SDF4, SDHAF1, SDHAF2, SDHAF3, SDHAF4, SDHB, SDHC, SDHD, SDR39U1, SDSL, SEC11A, SEC11C,
SEC13, SEC14L1, SEC16A, SEC22A, SEC22B, SEC22C, SEC23B, SEC23IP, SEC24A, SEC24B, SEC24B-AS1, SEC24C, SEC24D, SEC31A, SEC61A1, SEC61B, SEC61G, SEC62, SEC63, SECISBP2, SECISBP2L, SEH1L, SEL1L, SELENOF, SELENOH,
SELENOI, SELENOK, SELENOT, SELENOW, SELL, SELPLG, SEMA4A, SEMA4C, SEMA6A, SEMA7A, SENP1, SENP2, SENP3, SENP3-EIF4A1, SENP6, SENP7, SEPHS1, SEPHS2, SEPSECS, SEPTIN1, SEPTIN11, SEPTIN2, SEPTIN6, SEPTIN7, SEPTIN7P2,
SEPTIN8, SERAC1, SERBP1, SERF2, SERF2-C15ORF63, SERGEF, SERINC1, SERINC3, SERINC4, SERINC5, SERP1, SERPINB1, SERPINB8, SERPINB9, SERPINH1, SERPINI1, SERTAD1, SERTAD2, SERTAD3, SESN1, SESN2, SESN3, SET, SETBP1, SETD1A,
SETD1B, SETD2, SETD3, SETD4, SETD5, SETD9, SETDB1, SETDB2, SETMAR, SETX, SF1, SF3A1, SF3A2, SF3A3, SF3B1, SF3B2, SF3B3, SF3B4, SF3B5, SF3B6, SFI1, SFMBT1, SFMBT2, SFPQ, SFR1,
SFSWAP, SFT2D1, SFT2D2, SFT2D3, SFXN1, SFXN2, SFXN4, SFXN5, SGF29, SGMS1, SGO1, SGO2, SGPL1, SGPP2, SGSM2, SGTA, SH2B1, SH2B3, SH2D3A, SH2D3C, SH2D4B, SH3GL1, SH3GLB1, SH3RF1, SH3TC1,
SH3YL1, SHARPIN, SHC1, SHF, SHKBP1, SHLD1, SHLD2, SHMT2, SHOC2, SHPK, SHPRH, SHQ1, SIAH1, SIAH2, SIDT1, SIDT2, SIGLEC10, SIK1, SIK2, SIK3, SIKE1, SIL1, SIN3A, SINHCAF, SIPA1,
SIPA1L3, SIRAL1, SIRAL2, SIRT1, SIRT2, SIRT3, SIRT4, SIRT5, SIRT6, SIT1, SIX5, SKA1, SKA2, SKA3, SKAP2, SKI, SKIC3, SKIC8, SKIDA1, SKIL, SKP1, SKP2, SLAIN1, SLAIN2, SLAMF1,
SLAMF7, SLAMF8, SLBP, SLC10A2, SLC10A3, SLC10A7, SLC11A2, SLC12A2, SLC12A4, SLC12A6, SLC12A9, SLC15A3, SLC15A4, SLC16A1, SLC16A13, SLC16A6, SLC16A9, SLC17A5, SLC17A9, SLC19A2, SLC1A1, SLC1A3, SLC1A4, SLC1A5, SLC20A1,
SLC20A2, SLC25A11, SLC25A12, SLC25A13, SLC25A16, SLC25A19, SLC25A20, SLC25A23, SLC25A28, SLC25A3, SLC25A30, SLC25A32, SLC25A33, SLC25A36, SLC25A37, SLC25A38, SLC25A39, SLC25A4, SLC25A40, SLC25A42, SLC25A44, SLC25A45, SLC25A46, SLC25A51, SLC25A53,
SLC25A6, SLC27A4, SLC29A1, SLC29A3, SLC2A1, SLC2A11, SLC2A4, SLC2A5, SLC2A6, SLC30A1, SLC30A5, SLC30A6, SLC30A7, SLC30A9, SLC31A1, SLC33A1, SLC33A2, SLC35A1, SLC35A2, SLC35A3, SLC35A4, SLC35A5, SLC35B1, SLC35B2, SLC35B3,
SLC35B4, SLC35D1, SLC35E1, SLC35E2B, SLC35E3, SLC35E4, SLC35F2, SLC35F5, SLC35F6, SLC35G1, SLC35H1, SLC36A1, SLC37A2, SLC37A4, SLC38A1, SLC38A10, SLC38A12, SLC38A2, SLC39A1, SLC39A10, SLC39A11, SLC39A13, SLC39A3, SLC39A6, SLC39A8,
SLC39A9, SLC3A2, SLC41A2, SLC43A2, SLC43A3, SLC44A1, SLC44A2, SLC46A3, SLC4A1AP, SLC4A2, SLC50A1, SLC52A2, SLC5A3, SLC5A6, SLC60A2, SLC68A1, SLC6A6, SLC71A1, SLC75A1, SLC7A1, SLC7A6, SLC7A6OS, SLC8A3, SLC9A1, SLC9A5,
SLC9A8, SLC9B1, SLC9D1, SLCO4C1, SLCO5A1, SLF1, SLF2, SLFN11, SLFN13, SLFN5, SLIRP, SLIRP-OT1, SLK, SLMAP, SLMO2-ATP5E, SLTM, SLU7, SLX4, SLX4IP, SLX9, SMAD1, SMAD2, SMAD4, SMAD5, SMAD5-AS1,
SMAD7, SMAP1, SMAP2, SMARCA2, SMARCA4, SMARCA5, SMARCAD1, SMARCAL1, SMARCC1, SMARCC2, SMARCD2, SMARCE1, SMC1A, SMC2, SMC3, SMC4, SMC5, SMC6, SMCHD1, SMCR8, SMDT1, SMG1, SMG5, SMG6, SMG7,
SMG7-AS1, SMG8, SMG9, SMIM12, SMIM13, SMIM14, SMIM15, SMIM19, SMIM26, SMIM29, SMIM7, SMIM8, SMNDC1, SMPD1, SMPD2, SMPD3, SMPD4, SMS, SMU1, SMUG1, SMYD2, SMYD5, SNAP29, SNAP47, SNAPC2,
SNAPC3, SNAPC4, SNAPC5, SNAPIN, SND1, SNF8, SNHG1, SNHG10, SNHG11, SNHG12, SNHG15, SNHG20, SNHG29, SNHG3, SNHG32, SNHG4, SNHG5, SNHG6, SNHG7, SNHG8, SNHG9, SNIP1, SNN, SNORA13, SNORA14B,
SNORA16A, SNORA17A, SNORA17B, SNORA21, SNORA24, SNORA26, SNORA37, SNORA3A, SNORA44, SNORA48, SNORA50C, SNORA52, SNORA57, SNORA6, SNORA61, SNORA64, SNORA67, SNORA70, SNORA71D, SNORA71E, SNORA78, SNORA7A, SNORA80B, SNORA84, SNORA9,
SNORD101, SNORD104, SNORD105, SNORD110, SNORD12, SNORD12B, SNORD12C, SNORD15A, SNORD16, SNORD18A, SNORD1C, SNORD2, SNORD24, SNORD25, SNORD26, SNORD27, SNORD28, SNORD29, SNORD35B, SNORD36B, SNORD38A, SNORD42B, SNORD43, SNORD44, SNORD45A,
SNORD45C, SNORD46, SNORD48, SNORD49A, SNORD49B, SNORD4B, SNORD50A, SNORD50B, SNORD54, SNORD55, SNORD58A, SNORD58B, SNORD58C, SNORD59A, SNORD60, SNORD61, SNORD65, SNORD68, SNORD74, SNORD75, SNORD76, SNORD77, SNORD93, SNRNP200, SNRNP25,
SNRNP27, SNRNP40, SNRNP48, SNRNP70, SNRPA, SNRPA1, SNRPB, SNRPB2, SNRPC, SNRPD1, SNRPD2, SNRPD3, SNRPE, SNRPF, SNRPG, SNTB2, SNU13, SNUPN, SNW1, SNX1, SNX11, SNX13, SNX14, SNX16, SNX17,
SNX20, SNX22, SNX25, SNX27, SNX29, SNX3, SNX4, SNX5, SNX8, SOAT1, SOCS1, SOCS3, SOCS4, SOCS5, SOD1, SOD2, SON, SORL1, SOS1, SOWAHD, SOX12, SOX4, SOX9, SP1, SP100,
SP110, SP140, SP140L, SP2, SP3, SP4, SPAG1, SPAG16, SPAG4, SPAG6, SPAG7, SPAG8, SPAG9, SPAST, SPATA17, SPATA2, SPATA24, SPATA2L, SPATA33, SPATC1, SPATS2, SPC24, SPCS1, SPCS2, SPCS3,
SPDL1, SPECC1L, SPEN, SPEN-AS1, SPG11, SPG21, SPG7, SPHK2, SPI1, SPIB, SPICE1, SPIDR, SPINDOC, SPINT2, SPMIP4, SPN, SPNS1, SPOP, SPOPL, SPPL2A, SPPL2B, SPRED2, SPRING1, SPRTN, SPRY1,
SPRY4, SPRYD3, SPRYD4, SPRYD7, SPSB2, SPSB3, SPTAN1, SPTBN4, SPTLC1, SPTY2D1, SQLE, SQOR, SQSTM1, SRA1, SRC, SRCAP, SRD5A1, SREBF1, SREBF2, SREK1, SREK1IP1, SRF, SRFBP1, SRGN, SRP19,
SRP54, SRP68, SRP72, SRP9, SRPK1, SRPRA, SRR, SRRM1, SRRM2, SRRT, SRSF1, SRSF10, SRSF11, SRSF2, SRSF3, SRSF4, SRSF5, SRSF6, SRSF7, SRSF8, SRSF9, SS18, SS18L1, SS18L2, SSB,
SSBP1, SSBP2, SSBP3, SSH1, SSH2, SSNA1, SSR1, SSR3, SSRP1, SSTR2, SSU72, SSX2IP, ST13, ST20, ST20-AS1, ST20-MTHFS, ST3GAL2, ST3GAL3, ST6GAL1, ST6GALNAC4, ST7, ST7-AS1, ST7-OT4, ST7L, ST8SIA4,
STAG1, STAG2, STAG3L4, STAM, STAM2, STAMBPL1, STAP1, STARD10, STARD3, STARD3NL, STARD4, STARD7, STAT1, STAT2, STAT3, STAT5A, STAT6, STAU1, STAU2, STIM1, STIM2, STING1, STIP1, STK10, STK11,
STK11IP, STK16, STK17A, STK17B, STK25, STK3, STK35, STK36, STK38, STK38L, STK4, STK40, STKLD1, STMP1, STN1, STOML1, STOML2, STPG1, STPG2, STRADA, STRADB, STRAP, STRIP1, STRIP2, STRN,
STRN3, STT3A, STT3B, STX10, STX11, STX12, STX16, STX16-NPEPL1, STX18, STX4, STX5, STX6, STX7, STXBP2, STXBP3, STXBP4, STXBP5, STYXL1, SUB1, SUCLG1, SUCLG2, SUCO, SUDS3, SUFU, SUGCT,
SUGP1, SUGP2, SUGT1, SUMF1, SUMF2, SUMO1, SUMO2, SUMO3, SUN2, SUPT16H, SUPT3H, SUPT4H1, SUPT5H, SUPT6H, SUPT7L, SUPV3L1, SURF4, SURF6, SUSD1, SUV39H1, SUV39H2, SVBP, SVIP, SWAP70, SWI5,
SWSAP1, SWT1, SYAP1, SYF2, SYMPK, SYNCRIP, SYNE2, SYNGAP1, SYNGR2, SYNGR3, SYNGR4, SYNRG, SYPL1, SYS1, SYS1-DBNDD2, SYT11, SYT5, SYTL3, SYVN1, SZRD1, SZT2, TAB1, TAB2, TACC3, TACO1,
TADA1, TADA2A, TADA3, TAF1, TAF10, TAF11, TAF12, TAF13, TAF15, TAF1A, TAF1B, TAF1C, TAF1D, TAF2, TAF3, TAF4, TAF4B, TAF5, TAF5L, TAF6, TAF6L, TAF7, TAF8, TAF9, TAGLN2,
TALDO1, TAMM41, TANK, TAOK1, TAOK2, TAOK3, TAPBPL, TARBP1, TARBP2, TARDBP, TARS1, TARS2, TAS1R1, TASL, TASOR, TASOR2, TATDN1, TATDN2, TATDN3, TAX1BP1, TAX1BP3, TBC1D1, TBC1D10B, TBC1D12, TBC1D14,
TBC1D17, TBC1D19, TBC1D2, TBC1D22A, TBC1D22B, TBC1D23, TBC1D31, TBC1D32, TBC1D5, TBC1D7, TBC1D8, TBCA, TBCB, TBCC, TBCCD1, TBCE, TBCK, TBK1, TBL1X, TBL1XR1, TBL2, TBL3, TBP, TBPL1, TBX6,
TBXAS1, TCAF1, TCAIM, TCEA1, TCEA2, TCEANC, TCEANC2, TCERG1, TCF12, TCF25, TCF3, TCF7L2, TCHP, TCIRG1, TCL1A, TCP1, TCP11L1, TCTA, TCTN3, TDG, TDP1, TDP2, TDRD3, TDRD7, TDRKH,
TEC, TECPR2, TECR, TEDC1, TEFM, TELO2, TEN1, TEN1-CDK3, TENT2, TENT4A, TENT4B, TENT5A, TENT5C, TEPSIN, TERC, TERF2, TERF2IP, TES, TESC, TESK1, TESK2, TESPA1, TET2, TEX10, TEX2,
TEX22, TEX264, TEX30, TEX9, TFAM, TFAP2A, TFAP4, TFB1M, TFB2M, TFCP2, TFDP1, TFE3, TFEB, TFG, TFPT, TFRC, TGDS, TGFB1, TGIF2, TGIF2-RAB5IF, TGOLN2, TGS1, THADA, THAP1, THAP10,
THAP11, THAP2, THAP4, THAP5, THAP6, THAP7, THAP7-AS1, THAP8, THAP9, THBS3, THEM4, THEM6, THG1L, THNSL1, THOC1, THOC2, THOC5, THOC6, THOP1, THRAP3, THSD1P1, THUMPD1, THUMPD3, THYN1, TIA1,
TIAL1, TICAM1, TICAM2, TIFA, TIGAR, TIGD1, TIGD2, TIGD4, TIGD5, TIGD6, TIGD7, TIMELESS, TIMM10, TIMM10B, TIMM13, TIMM17A, TIMM17B, TIMM21, TIMM22, TIMM29, TIMM44, TIMM50, TIMM8B, TIMM9, TIMMDC1,
TINAG, TINF2, TIPARP, TIPARP-AS1, TIPE1, TIPE2, TIPIN, TIPRL, TIRAP, TJAP1, TK1, TKFC, TLCD1, TLE3, TLE4, TLL2, TLN1, TLNRD1, TLR1, TLR10, TLR2, TLR7, TLR9, TM2D1, TM2D2,
TM7SF2, TM7SF3, TM9SF1, TM9SF2, TM9SF3, TM9SF4, TMA16, TMA7, TMBIM1, TMBIM4, TMBIM6, TMC6, TMC8, TMCO1, TMCO6, TMED1, TMED2, TMED4, TMED5, TMED7, TMED7-TICAM2, TMED9, TMEM101, TMEM102, TMEM106B,
TMEM106C, TMEM109, TMEM11, TMEM115, TMEM116, TMEM120B, TMEM123, TMEM126A, TMEM126B, TMEM127, TMEM128, TMEM129, TMEM131, TMEM131L, TMEM134, TMEM135, TMEM138, TMEM140, TMEM143, TMEM147, TMEM14A, TMEM14B, TMEM14C, TMEM156, TMEM160,
TMEM161B, TMEM165, TMEM167A, TMEM167B, TMEM168, TMEM170A, TMEM170B, TMEM175, TMEM179B, TMEM18, TMEM183A, TMEM183BP, TMEM184C, TMEM186, TMEM187, TMEM198B, TMEM203, TMEM205, TMEM208, TMEM209, TMEM214, TMEM217, TMEM219, TMEM222, TMEM223,
TMEM230, TMEM234, TMEM235, TMEM238, TMEM242, TMEM243, TMEM245, TMEM248, TMEM250, TMEM255A, TMEM258, TMEM259, TMEM263, TMEM266, TMEM267, TMEM268, TMEM277P, TMEM33, TMEM35B, TMEM37, TMEM38A, TMEM39A, TMEM39B, TMEM41A, TMEM41B,
TMEM42, TMEM43, TMEM50A, TMEM50B, TMEM53, TMEM59, TMEM60, TMEM62, TMEM63B, TMEM64, TMEM68, TMEM69, TMEM70, TMEM72-AS1, TMEM79, TMEM80, TMEM87A, TMEM87B, TMEM91, TMEM94, TMEM97, TMEM9B, TMF1, TMOD2, TMOD3,
TMPO, TMPPE, TMPRSS9, TMSB10, TMSB4X, TMT1A, TMTC2, TMTC3, TMUB2, TMX2, TMX2-CTNND1, TMX3, TMX4, TNFAIP1, TNFAIP3, TNFAIP8, TNFAIP8L2-SCNM1, TNFRSF10B, TNFRSF11A, TNFRSF11B, TNFRSF13B, TNFRSF14, TNFRSF17, TNFRSF18, TNFRSF1A,
TNFRSF1B, TNFRSF21, TNFRSF4, TNFRSF8, TNFSF10, TNFSF13, TNFSF13B, TNFSF14, TNFSF15, TNFSF4, TNFSF9, TNIK, TNIP1, TNK2, TNKS, TNKS2, TNNC1, TNPO2, TNPO3, TNRC6A, TOB1, TOB2, TOE1, TOGARAM1, TOLLIP,
TOMM20, TOMM22, TOMM34, TOMM40, TOMM40L, TOMM5, TOMM6, TOMM7, TOMM70, TONSL, TOP1, TOP2B, TOP3A, TOP6BL, TOPBP1, TOPORS, TOR1A, TOR1AIP1, TOR2A, TOR3A, TOR4A, TOX4, TP53, TP53BP1, TP53BP2,
TP53I3, TP53RK, TP53TG1, TP63, TPCN1, TPD52, TPD52L2, TPGS1, TPGS2, TPI1, TPI1P2, TPK1, TPMT, TPP1, TPP2, TPR, TPRA1, TPRKB, TPRN, TPST1, TPT1, TRA2A, TRA2B, TRADD, TRAF1,
TRAF2, TRAF3, TRAF3IP2, TRAF3IP2-AS1, TRAF3IP3, TRAF4, TRAF5, TRAF6, TRAF7, TRAFD1, TRAIP, TRAK2, TRAM1, TRAM2, TRAP1, TRAPPC1, TRAPPC10, TRAPPC11, TRAPPC12, TRAPPC13, TRAPPC2, TRAPPC2B, TRAPPC2L, TRAPPC3, TRAPPC4,
TRAPPC5, TRAPPC6A, TRAPPC6B, TRAPPC8, TRAPPC9, TRDMT1, TRERF1, TREX1, TRIAP1, TRIB1, TRIM13, TRIM2, TRIM22, TRIM23, TRIM24, TRIM25, TRIM33, TRIM35, TRIM37, TRIM38, TRIM4, TRIM44, TRIM46, TRIM5, TRIM56,
TRIM59, TRIM68, TRIM69, TRIM8, TRIO, TRIP10, TRIP11, TRIP12, TRIP4, TRIQK, TRIR, TRMO, TRMT1, TRMT10A, TRMT10C, TRMT11, TRMT112, TRMT13, TRMT1L, TRMT2A, TRMT44, TRMT6, TRMT61A, TRMT61B, TRMU,
TRNAU1AP, TRNT1, TROAP, TRPC4AP, TRPM2, TRPM7, TRPT1, TRPV2, TRPV3, TRUB1, TRUB2, TSACC, TSC1, TSC2, TSC22D1, TSC22D2, TSC22D4, TSEN15, TSEN2, TSEN34, TSFM, TSG101, TSGA10, TSHZ1, TSLIG1,
TSLIG3A, TSLIG3B, TSLIG3C, TSN, TSNARE1, TSNAX, TSNAX-DISC1, TSNAXIP1, TSPAN12, TSPAN14, TSPAN15, TSPAN17, TSPAN19, TSPAN31, TSPAN33, TSPAN4, TSPOAP1, TSPYL1, TSR1, TSR3, TSSC4, TSSK6, TST, TSTD1, TSTD2,
TTBK2, TTC1, TTC12, TTC13, TTC14, TTC17, TTC19, TTC21A, TTC23, TTC23L, TTC27, TTC28-AS1, TTC3, TTC31, TTC32, TTC33, TTC4, TTC41P, TTC5, TTC7A, TTC9, TTC9C, TTF1, TTF2, TTI1,
TTI2, TTK, TTLL10, TTLL11, TTLL12, TTLL4, TTLL5, TTPAL, TTYH3, TUBA1B, TUBA1C, TUBA4A, TUBA4B, TUBB2A, TUBB4B, TUBE1, TUBG1, TUBGCP3, TUBGCP5, TUBGCP6, TUFM, TULP2, TUT1, TUT7, TWF1,
TWF2, TWNK, TXLNA, TXLNB, TXLNG, TXN, TXN2, TXNDC11, TXNDC12, TXNDC15, TXNDC16, TXNDC17, TXNDC5, TXNDC9, TXNL1, TXNL4A, TXNL4B, TYK2, TYMP, TYMS, TYMSOS, TYROBP, TYSND1, TYW1, TYW1B,
TYW2, TYW3, TYW5, U2AF1, U2AF1L4, U2AF2, U2SURP, UBA1, UBA2, UBA52, UBA6, UBAC1, UBAC2, UBAC2-AS1, UBALD1, UBALD2, UBAP1, UBAP2, UBAP2L, UBB, UBC, UBE2A, UBE2B, UBE2C, UBE2D1,
UBE2D2, UBE2D3, UBE2D4, UBE2E1, UBE2E2, UBE2E3, UBE2F, UBE2F-SCLY, UBE2G1, UBE2H, UBE2I, UBE2J1, UBE2K, UBE2L3, UBE2L6, UBE2N, UBE2Q1, UBE2R2, UBE2S, UBE2V1, UBE2V2, UBE2W, UBE2Z, UBE3A, UBE3B,
UBE3D, UBE4A, UBE4B, UBFD1, UBIAD1, UBL3, UBL5, UBL7, UBLCP1, UBN1, UBN2, UBOX5, UBP1, UBQLN1, UBQLN4, UBR1, UBR2, UBR4, UBR5, UBR7, UBTD1, UBTD2, UBXN1, UBXN11, UBXN2A,
UBXN4, UBXN6, UBXN7, UBXN8, UCHL3, UCHL5, UCK2, UCKL1, UCP2, UEVLD, UFC1, UFD1, UFL1, UFM1, UFSP1, UFSP2, UGCG, UGDH, UGGT1, UGP2, UGT2B17, UHMK1, UHRF1, UHRF2, UIMC1,
ULK4, UMODL1, UMPS, UNC13D, UNC45A, UNC50, UNC79, UNC93B1, UNK, UPF1, UPF2, UPP1, UQCC1, UQCC2, UQCC3, UQCC6, UQCR10, UQCR11, UQCRB, UQCRC1, UQCRC2, UQCRH, UQCRQ, URB2, URGCP,
URM1, UROD, UROS, USB1, USE1, USF1, USF2, USO1, USP1, USP10, USP12, USP15, USP16, USP18, USP19, USP20, USP21, USP22, USP24, USP25, USP28, USP3, USP31, USP32, USP33,
USP34, USP35, USP36, USP37, USP38, USP39, USP4, USP40, USP42, USP45, USP47, USP48, USP49, USP5, USP53, USP6NL, USP7, USP8, USP9X, USPL1, UTP11, UTP15, UTP18, UTP23, UTP25,
UTP3, UTP4, UTP6, UTS2B, UVRAG, UVSSA, UXS1, VAC14, VAMP1, VAMP4, VAPA, VASP, VAV1, VAV2, VCAM1, VCF1, VCF2, VCL, VCP, VCPIP1, VCPKMT, VDAC1, VDAC2, VDAC3, VDR,
VEGFA, VEZF1, VEZT, VHL, VILL, VIM, VIPAS39, VIPR1, VIRMA, VKORC1, VMA12, VMA22, VMAC, VMP1, VOPP1, VPREB3, VPS11, VPS13A, VPS13B, VPS13C, VPS13D, VPS16, VPS18, VPS25, VPS26A,
VPS26B, VPS26C, VPS28, VPS29, VPS33A, VPS35, VPS35L, VPS36, VPS37A, VPS37C, VPS45, VPS4A, VPS4B, VPS50, VPS53, VPS72, VPS8, VPS9D1, VRK2, VRK3, VSIR, VTA1, VTI1A, VTRNA2-1, VWA8,
VWCE, WAC, WAPL, WARS1, WARS2, WASF1, WASF2, WASHC3, WASHC4, WASHC5, WASL, WBP1, WBP11, WBP2, WBP4, WDCP, WDFY1, WDFY2, WDFY4, WDHD1, WDPCP, WDR1, WDR11, WDR12, WDR18,
WDR19, WDR20, WDR24, WDR25, WDR26, WDR27, WDR3, WDR31, WDR33, WDR36, WDR37, WDR38, WDR4, WDR41, WDR43, WDR45B, WDR47, WDR48, WDR5, WDR53, WDR54, WDR55, WDR59, WDR5B, WDR6,
WDR62, WDR7, WDR70, WDR73, WDR74, WDR75, WDR77, WDR81, WDR82, WDR83, WDR83OS, WDR87, WDR89, WDR90, WDR91, WDSUB1, WDTC1, WEE1, WFDC2, WFDC3, WHAMM, WNK1, WNT1, WNT10A, WNT10B,
WRAP53, WRAP73, WRNIP1, WSB1, WTAP, WWC1, WWOX, WWP1, WWTR1-AS1, XAB2, XAF1, XBP1, XIAP, XIST, XKR9, XPC, XPNPEP3, XPO1, XPO4, XPO5, XPO6, XPO7, XPOT, XPR1, XRCC2,
XRCC4, XRCC5, XRCC6, XRN1, XRN2, XRRA1, XTBD1, XXYLT1, YAE1, YAF2, YARS1, YARS2, YBEY, YBX1, YDJC, YEATS4, YES1, YIF1A, YIF1B, YIPF2, YIPF3, YIPF4, YIPF5, YJU2, YJU2B,
YKT6, YLPM1, YME1L1, YOD1, YRDC, YTHDC1, YTHDC2, YTHDF1, YTHDF2, YTHDF3, YWHAB, YWHAE, YWHAG, YWHAH, YWHAH-AS1, YWHAQ, YWHAZ, YY1, YY1AP1, ZBBX, ZBED11, ZBED2, ZBED5, ZBED6, ZBED8L,
ZBP1, ZBTB1, ZBTB10, ZBTB11, ZBTB14, ZBTB17, ZBTB18, ZBTB2, ZBTB20, ZBTB21, ZBTB24, ZBTB25, ZBTB26, ZBTB3, ZBTB32, ZBTB35, ZBTB37, ZBTB4, ZBTB40, ZBTB41, ZBTB44, ZBTB49, ZBTB5, ZBTB6, ZBTB7B,
ZC2HC1A, ZC3H10, ZC3H11A, ZC3H12A, ZC3H12C, ZC3H12D, ZC3H15, ZC3H18, ZC3H3, ZC3H4, ZC3H6, ZC3H7A, ZC3H7B, ZC3H8, ZC3HAV1, ZC3HAV1L, ZC3HC1, ZCCHC10, ZCCHC17, ZCCHC2, ZCCHC3, ZCCHC4, ZCCHC7, ZCCHC8, ZCCHC9,
ZCWPW1, ZDHHC12, ZDHHC13, ZDHHC14, ZDHHC16, ZDHHC17, ZDHHC18, ZDHHC20, ZDHHC21, ZDHHC23, ZDHHC24, ZDHHC3, ZDHHC4, ZDHHC5, ZDHHC6, ZDHHC7, ZEB1, ZEB1-AS1, ZER1, ZFAND1, ZFAND2A, ZFAND2B, ZFAND3, ZFAND4, ZFAND5,
ZFAND6, ZFAS1, ZFAT, ZFC3H1, ZFHX2, ZFP1, ZFP14, ZFP3, ZFP30, ZFP36, ZFP36L1, ZFP36L2, ZFP37, ZFP41, ZFP64, ZFP69B, ZFP82, ZFP91, ZFP91-CNTF, ZFPL1, ZFPM1, ZFX, ZFYVE1, ZFYVE16, ZFYVE19,
ZFYVE26, ZFYVE27, ZGPAT, ZGRF1, ZHX1, ZHX1-C8orf76, ZHX2, ZKSCAN1, ZKSCAN2, ZKSCAN3, ZKSCAN4, ZKSCAN5, ZKSCAN8, ZMAT3, ZMAT5, ZMIZ2, ZMPSTE24, ZMYM5, ZMYM6, ZMYND12, ZMYND8, ZNF100, ZNF101, ZNF107, ZNF121,
ZNF132, ZNF133, ZNF136, ZNF14, ZNF141, ZNF142, ZNF143, ZNF146, ZNF148, ZNF155, ZNF160, ZNF165, ZNF169, ZNF17, ZNF174, ZNF175, ZNF18, ZNF180, ZNF181, ZNF184, ZNF189, ZNF195, ZNF197, ZNF2, ZNF207,
ZNF211, ZNF212, ZNF215, ZNF219, ZNF221, ZNF222, ZNF223, ZNF225, ZNF226, ZNF227, ZNF23, ZNF230, ZNF234, ZNF235, ZNF236, ZNF24, ZNF248, ZNF25, ZNF251, ZNF253, ZNF254, ZNF256, ZNF260, ZNF263, ZNF264,
ZNF266, ZNF267, ZNF271P, ZNF274, ZNF276, ZNF277, ZNF282, ZNF284, ZNF286A, ZNF292, ZNF296, ZNF3, ZNF302, ZNF317, ZNF318, ZNF319, ZNF324, ZNF326, ZNF331, ZNF333, ZNF335, ZNF337, ZNF33A, ZNF33B, ZNF341,
ZNF343, ZNF345, ZNF346, ZNF35, ZNF350, ZNF354B, ZNF367, ZNF37A, ZNF37BP, ZNF382, ZNF384, ZNF391, ZNF394, ZNF397, ZNF398, ZNF408, ZNF410, ZNF414, ZNF416, ZNF417, ZNF419, ZNF420, ZNF425, ZNF428, ZNF429,
ZNF430, ZNF432, ZNF436, ZNF436-AS1, ZNF438, ZNF44, ZNF440, ZNF442, ZNF444, ZNF446, ZNF449, ZNF45, ZNF451, ZNF460, ZNF461, ZNF473, ZNF48, ZNF484, ZNF487, ZNF490, ZNF491, ZNF496, ZNF497, ZNF500, ZNF503,
ZNF503-AS2, ZNF506, ZNF507, ZNF512, ZNF513, ZNF516, ZNF518A, ZNF524, ZNF526, ZNF527, ZNF529, ZNF530, ZNF543, ZNF544, ZNF546, ZNF547, ZNF548, ZNF554, ZNF557, ZNF561, ZNF563, ZNF564, ZNF565, ZNF566, ZNF567,
ZNF568, ZNF569, ZNF570, ZNF571, ZNF573, ZNF574, ZNF575, ZNF576, ZNF579, ZNF580, ZNF581, ZNF582, ZNF583, ZNF584, ZNF586, ZNF589, ZNF593, ZNF594, ZNF595, ZNF597, ZNF598, ZNF606, ZNF607, ZNF613, ZNF614,
ZNF616, ZNF620, ZNF621, ZNF622, ZNF623, ZNF625, ZNF625-ZNF20, ZNF627, ZNF628, ZNF638, ZNF639, ZNF641, ZNF644, ZNF646, ZNF653, ZNF655, ZNF668, ZNF669, ZNF670, ZNF670-ZNF695, ZNF671, ZNF674, ZNF675, ZNF678, ZNF684,
ZNF687, ZNF688, ZNF689, ZNF691, ZNF695, ZNF696, ZNF70, ZNF700, ZNF701, ZNF706, ZNF707, ZNF708, ZNF710, ZNF718, ZNF721, ZNF724, ZNF736, ZNF737, ZNF74, ZNF740, ZNF747, ZNF749, ZNF75A, ZNF76, ZNF763,
ZNF764, ZNF766, ZNF767P, ZNF77, ZNF770, ZNF771, ZNF775, ZNF780A, ZNF780B, ZNF782, ZNF783, ZNF785, ZNF786, ZNF787, ZNF789, ZNF79, ZNF790, ZNF791, ZNF793, ZNF8, ZNF800, ZNF804A, ZNF805, ZNF815P, ZNF816,
ZNF816-ZNF321P, ZNF821, ZNF823, ZNF827, ZNF829, ZNF83, ZNF830, ZNF837, ZNF839, ZNF841, ZNF843, ZNF846, ZNF85, ZNF850, ZNF862, ZNF878, ZNF890P, ZNF91, ZNF92, ZNFX1, ZNHIT1, ZNHIT2, ZNHIT3, ZNHIT6, ZNRD2,
ZNRF1, ZNRF2, ZPBP2, ZPR1, ZRANB2, ZRANB3, ZRSR2, ZSCAN12, ZSCAN16, ZSCAN20, ZSCAN21, ZSCAN22, ZSCAN23, ZSCAN25, ZSCAN26, ZSCAN30, ZSCAN31, ZSCAN32, ZSCAN9, ZSWIM1, ZSWIM3, ZSWIM4, ZSWIM6, ZSWIM7, ZSWIM8,
ZW10, ZWILCH, ZWINT, ZYX, ZZEF1, ZZZ3
